Myocardial calcification
Homo sapiens, Human Phenotype Ontology gene annotations

Calcium deposition in the myocardium.

Identifier: HP:0006690
Synonyms: Calcified myocardium
Parent terms: is a Abnormal cardiac ventricle morphology; is a Cardiovascular calcification

Genes with this phenotype in their diseases (2):
- ABCC6 (ATP binding cassette subfamily C member 6): Generalized arterial calcification of infancy (ORPHA:51608, very rare)
- ENPP1 (ectonucleotide pyrophosphatase/phosphodiesterase 1): Generalized arterial calcification of infancy (ORPHA:51608, very rare)
